Vein of Galen malformation
Homo sapiens, Orphanet rare diseases and associated genes

A rare intracranial congenital high-flow vascular malformation characterized by arteriovenous shunts draining into the median prosencephalic vein of Markowski, embryonic precursor of the vein of Galen, typically presenting in neonates or infants.

Identifier: ORPHA:1053
Parent terms: is a Intracranial fast-flow vascular malformation; is a Genetic neurovascular malformation; is a Genetic vascular anomaly; is a Neurovascular malformation

Associated genes (1):
- EPHB4 (EPH receptor B4): disease-causing germline mutation(s) (loss of function), PMID:29444212
